Regulator: Atf4 (activating transcription factor 4)
Species: Mus musculus
Database: RegNetwork

Targets (52):
Rps6ka4 Rps6ka3 Crtc1 Bdnf Mknk2 Bcl2 Gsk3b Mapk1 Dapk3 Satb2 Mknk1 Fos Gabbr2 Mcl1 Jun Gabbr1 Crtc2 Ppp1cc Ddit3 Akt2 Camk2d Akt3 Ppp1cb Camk4 Camk2a
Akt1 Camk2g Pdyn Rps6ka2 Npy Rps6ka6 Trib3 Eif2s1 Ppp1ca Prkaca Prkacb Crtc3 Arc Mapkapk2 Rps6ka1 Prkx Rps6ka5 Crh Abraxas2 Ep300 Mapkapk3 Crebbp Mapk3 Ppp1r15a Camk2b
Fosb Pcna
